ATP5G2P4
Homo sapiens, miEAA, NPInter mature

microRNAs (2):
- hsa-miR-760
- hsa-miR-223-3p
